asymmetric protein localization involved in cell fate determination
Drosophila melanogaster, Gene Ontology annotations

Any process in which a protein is transported to, or maintained in, a specific asymmetric distribution, resulting in the formation of daughter cells of different types.

Identifier: GO:0045167
Synonyms: asymmetric protein localisation involved in cell fate determination; asymmetric protein localization involved in cell fate commitment; asymmetric protein localization resulting in cell fate commitment; cell fate commitment, asymmetric protein localization
Parent terms: is a intracellular protein localization; part of cell fate determination
Aspect: biological process
Evidence codes: IGI genetic interaction; IMP mutant phenotype; IPI physical interaction; TAS traceable author statement

Genes annotated directly (18):
- Ankle2 (Ankle2): acts upstream of or within, IMP PMID:31735666
- aPKC (atypical protein kinase C): involved in, IPI with par-6 PMID:12629552
- aurA (aurora A): involved in, IMP PMID:11967150; IMP PMID:17182870; IMP PMID:17182871
- baz (bazooka): involved in, IMP PMID:17139248
- bora (aurora borealis): involved in, IMP PMID:16890155
- dlg1 (discs large 1): involved in, IMP PMID:11117747
- egr (eiger): involved in, IMP PMID:17139248
- Galphai (G protein alpha subunit i): involved in, IMP PMID:15937221
- jar (jaguar): involved in, IMP PMID:12586070
- Klp10A (Kinesin-like protein at 10A): involved in, IMP PMID:26659188
- Klp98A (Kinesin-like protein at 98A): involved in, IMP PMID:26659188
- l(2)gl (lethal (2) giant larvae): involved in, IMP PMID:12629552; IPI with par-6 PMID:12629552
- mira (miranda): involved in, TAS PMID:11697883; TAS PMID:15018932; IGI with pros PMID:9403694; IMP PMID:9403694; 2 more
- Patronin (patronin): involved in, IMP PMID:26659188
- pins (partner of inscuteable): involved in, TAS PMID:12185850
- stau (staufen): involved in, TAS PMID:15018932
- Traf4 (TNF-receptor-associated factor 4): involved in, IMP PMID:17139248
- uif (uninflatable): involved in, IMP PMID:25155514
